GO term: nucleoside transmembrane transport
Species: Dictyostelium discoideum
Database: Gene Ontology annotations
Description: The directed movement of nucleoside across a membrane.
Identifier: GO:1901642
Synonyms: nucleoside membrane transport
Parent terms: is a nucleoside transport; is a transmembrane transport
Aspect: biological process
Evidence codes: IEA electronic annotation

Genes annotated directly (3):
- DDB_G0283439 (equilibrative nucleoside transporter family protein): involved in, IEA
- DDB_G0281513 (equilibrative nucleoside transporter family protein): involved in, IEA
- DDB_G0281515 (equilibrative nucleoside transporter family protein): involved in, IEA
